microRNA set: right lung development (GO:0060458)
Species: Mus musculus
Database: miEAA, GO Annotations indirect mature

microRNAs (11):
mmu-miR-126a-5p, mmu-miR-17-5p, mmu-miR-1912-3p, mmu-miR-210-3p, mmu-miR-344d-3p, mmu-miR-344e-3p, mmu-miR-410-3p, mmu-miR-425-5p, mmu-miR-669a-3-3p, mmu-miR-669a-3p, mmu-miR-669o-3p
